# Hoxc12 (homeobox C12)

Organism: Mus musculus
Source: RegNetwork

Targets (8):
- Brca1 (breast cancer 1, early onset)
- Jade1 (jade family PHD finger 1)
- Nkx2-1 (NK2 homeobox 1)
- Pax6 (paired box 6)
- Pbx1 (pre B cell leukemia homeobox 1)
- Pbx2 (pre B cell leukemia homeobox 2)
- Pbx3 (pre B cell leukemia homeobox 3)
- Rfxank (regulatory factor X-associated ankyrin-containing protein)
